Organism: Homo sapiens
Source: Harmonizome dataset COMPARTMENTS Curated Protein Localization Evidence Scores (part 2 of 2)
Set type: cellular component
Association: protein-cellular component associations by integrating evidence from manual literature curation
Measurement: association by literature curation

Genes, continued:
AFAP1L1, SLAIN2, ARG1, C16orf78, ARPP19, BAIAP2L1, H4C7, CTBP1, CTBP2, GTF3C6, GARS1, MIDEAS, CHID1, PINK1, ABTB1, ABTB2, CIPC, BUD13, OTUB2, POLR3K, DNMT1, MTPAP, HMGCS1, OAZ3, DVL2,
EEF1D, RPL9, RPL6, RPL4, ACO2, ZNF622, RPL7, IGFALS, CAMK2D, CAMK2G, CAMK2A, CAMK2B, ZSCAN10, JAK1, PTF1A, PRKD3, KLF5, RARS1, MCM8, CCAR1, TIGD6, ZFPM1, MRPS18B, NOP14, SUPT16H,
NUP210, EME1, NOP53, HBP1, ZNF786, ZNF789, RPP40, TADA2B, NR2C2AP, ABT1, AARSD1, PALM, NTAQ1, UHRF2, MAT2B, POM121, SPANXD, FTH1, GLRX5, KLHL7, KLHL8, DDB2, SYNE4, UBQLN1, TNR,
EHF, RAD51AP1, MT2A, PSMD8, PSMD5, PSMD4, PSMD7, PSMD6, PSMD1, PSMD3, PSMD2, SPATA31H1, YEATS2, TUBB, CSTA, SRCAP, CERS2, MAN1A2, NLRC5, NOL4L, STON2, RGS14, RGS12, RGS10, UTP3,
SPACDR, RNF111, ZC3H18, NOP2, DENND4B, SMAD9, MUS81, RAD21L1, CUEDC2, APP, RFX3, PUM3, ZNF3, NSUN5, BRDT, DMD, ZSCAN4, SUPT20H, ATOSB, OLR1, SRRM4, ARHGAP28, PRKACA, PRKACB, SCAF11,
SEMG1, SEMG2, GTF2F2, TOB2, CTNNBIP1, FNDC8, FNDC1, H1-7, ATP6V0A1, BDH1, SPG11, CGRRF1, HLTF, KRT2, KRT1, KRT7, KRT5, KRT4, KRT9, KRT8, DACT1, SPTBN1, REC8, CHMP2B, ZNF367,
H2AZ2, NCAPG2, UBE2D2, UBE2D3, UBE2D1, APOE, CCDC51, NUFIP2, NUFIP1, FBXO32, ALAS1, MORC2, MORC1, ACBD5, MRPL40, WDHD1, EVC2, AURKA, ACADVL, SKAP2, MRPS26, MRPS23, FBXL3, ACD, ATP5PO,
ATP5F1B, MAGEA11, NHERF2, KRT16, KRT15, KRT13, KRT10, SPATS2L, NGFR, CMTM2, FUS, SMYD2, SETMAR, RORB, ZNF471, ZNF470, SLTM, KPNA7, KPNA5, KPNA4, KPNA3, KPNA2, KPNA1, NAV2, BARHL2,
ALAD, FNIP2, PDCD7, PDCD5, RIOX2, ELANE, ITPRID2, TMEM53, ACLY, PISD, KIF4B, WDR75, PDGFRB, PDGFRA, PCIF1, NDOR1, RUFY1, EIF4ENIF1, TRIM25, BAG5, UTP11, RAP1GAP2, NAP1L2, ABHD5, MAPK10,
MAPK11, ASH1L, USO1, RPS18P12, MRTO4, TARBP1, FUNDC2, TYRO3, TBCB, TBCA, PSMB10, SKP2, SKP1, RGN, CARD8, BMP2K, TIMP3, SLC7A5, IPO4, NRBP1, NME2P1, CMPK2, ALDH6A1, NR2E1, NR2E3,
TYK2, CEP70, TSN, SMG5, CGGBP1, ATP5MF, PAFAH1B2, MT1M, MT1H, MT1A, MT1B, BLVRB, NOP56, IRF2BP1, SHMT1, USP37, JUP, REV1, WARS1, NPAS3, CIMIP2A, SNRNP48, PURB, NFAT5, UBB,
UBC, MED31, FGF18, TFAM, TMX1, DAZAP1, FLG2, APRT, PUM2, CIAO2A, RPP14, SMAGP, TESK2, CEP170, CHAT, EPN3, EPN2, MIS18A, ZBED1, MYG1, RFC3, REEP6, ARL6IP4, ANKRD1, DLG1,
FTMT, GATAD2B, NDUFAF3, CHAF1A, SYTL4, SYTL2, MTRR, TKT, DNAJB2, DNAJB4, ECD, IPPK, CELSR1, TJAP1, AGBL5, PSMA2, PSMA4, PSMA8, MSH4, UBR2, CCNC, CCNO, JMY, CDC25B, CDC25A,
POT1, LYZL4, ZNF317, TEX35, PIF1, SMG6, GRWD1, GLMP, LARP1B, EIF3A, DBF4B, DNAJB9, DNAJB8, DNAJB1, AMDHD2, POLR1F, NSG1, MSANTD4, HOMEZ, CASK, TTF2, CBR3, ANXA1, ANXA2, ANXA4,
ANXA7, SSX1, CPT2, PMS1, CDC20, LIN54, LIN52, MYNN, PPP1R12A, PPP1R12B, PXN, NEDD4L, TARDBP, BANF1, DDX52, DDX50, DDX56, FAAP100, JMJD1C, DTNBP1, SS18L1, UCHL1, UCHL3, PRELID1, HNRNPUL2,
TRMT10C, GET1, PSMD9, POLK, POLI, POLH, GGH, SGMS1, ZNF649, CREB5, ZNF641, ZNF394, ARL4C, NLRP5, NLRP1, WDR26, WDR27, NSFL1C, SLC25A22, HPF1, SNX15, CTDSP2, SMTN, NEUROD2, BOD1L1,
PASD1, CT83, BRAP, HAX1, IQSEC1, XPO5, XPO4, TBL3, TET1, TET3, PRDX4, PRDX1, PITX3, CSTB, ZFR, ACADS, ACADM, MAFB, IGFN1, MAFG, GPRC5B, RCN2, KMT5C, ZNF480, PRPF18,
ESD, POLR1A, POLR1B, POLR1D, NOCT, CFAP68, ENG, FAM81B, SUGP1, PFKFB3, MAP3K2, MAP3K7, PSRC1, PRSS23, WAC, C1orf174, SECISBP2, CCDC86, ACRBP, IDH3B, IDH3G, DGKH, RTEL1, IQCB1, STRBP,
ENC1, LHX1, LHX6, EMC8, ARID5A, CENPE, SSH1, CENPQ, MIF4GD, TRIB1, TRIB3, CABIN1, ZNF766, NDUFB5, NDUFB4, ANKRD49, SENP7, RBM38, MDFI, FAM9B, SPAG6, SPAG1, TENM2, TENM1, TENM4,
MANF, HIC1, CLN6, RXRG, HAND1, ZNF263, FTSJ3, THEMIS, RAD52, INTS2, INTS1, INTS7, INTS6, INTS5, INTS4, INTS9, INTS8, PALS1, MPP4, PPRC1, SURF2, SURF6, UTP6, PLXNA1, MAP2K3,
MAP2K7, MAP2K6, PSMF1, LDHC, KDM5A, KDM5B, CIMIP2C, WIZ, HMX1, CACYBP, LUZP6, SPR, GOLIM4, ZC3H15, TP53TG5, XPA, CREB1, TMC6, TMC8, LARP4B, TUBG1, UTRN, MRPL23, MRPL28, RNF130,
RNF138, GID8, MYO16, MYO10, PTGS2, PTGS1, LGTN, EIF1AD, CHD2, CHD9, SKIC2, CAPS, CAPG, MPG, MPO, MCPH1, ZFP36L2, RMI1, CIART, REPIN1, HSP90B1, CFAP263, PPP1R7, BRF2, RRP12,
RRP15, ACAT2, ATOH1, TSFM, KRT76, KRT73, PRKAA2, PRKAA1, ATG16L2, DDX21, PARD6A, SPEN, GNAS, GNAZ, CRYGD, COQ7, RFX6, RECQL, HIPK3, LARP1, LARP7, ATMIN, CDKN1C, CDKN1B, FERD3L,
S100A9, S100A8, S100A3, ANKRD11, URB2, TIMMDC1, NUDT12, STX5, KIF2B, ENSA, KIF22, SMURF1, SYCE3, GTPBP4, TMEM89, PLK4, POLQ, MAGED1, ZBTB38, NEUROG3, ZBTB33, ZBTB32, TRIM41, DBF4, CCNE2,
CCNE1, GCC2, PSME3IP1, CRX, CRK, SGO2, NOC4L, PKN3, CSNK1E, GLIS2, GLIS3, GLIS1, TSSK2, BPY2, MTA3, DIMT1, RPS6KA3, RPS6KA6, RAB2A, ACTL7A, PPP2R3B, NQO2, ZPBP2, FOXB1, TJP2,
RHPN2, TUB, TOR1A, PNRC1, GAPDH, SLC3A2, CTDP1, SMCR8, RDH14, TDRD9, WDR55, KIF20A, RPL36, RPL34, RPL35, RPL30, ATF5, ATF3, GPI, PTGER3, SNRNP25, GUCY2D, GUCY2F, SENP6, SENP5,
SLC2A14, BSN, DNTTIP2, EEF1E1, IRS1, PMF1, FGFR4, THRSP, GCKR, NAA16, UBE2Z, NDUFA9, ANKRD12, CRY2, F8A1, F8A3, KATNIP, HAUS7, HAUS2, NXT1, UNC45A, EBNA1BP2, REL, SP7, SCAF4,
RBM7, RBM6, RBM3, CAD, CYLD, ZNF234, MRE11, TGFB1, VRK1, C19orf33, VRK3, NR2C2, NR2C1, ALPK2, HSPH1, GIMAP8, TAL1, YWHAZ, FLII, KDM6B, SNAP23, LITAF, TNFSF13, TNFSF12, CCT4,
CCT5, STAG3, UBE2V2, IMP3, IMP4, MORN3, KHSRP, TIMELESS, FANCD2, MED10, MED19, SLC30A5, SLC30A1, TUBB6, SH3BGRL2, RPL13A, ESRRA, ESRRB, RPP38, RO60, RPP30, FDPS, TFPI2, BATF, CEP152,
HP1BP3, CEP20, CBLB, PNISR, LIN37, FKTN, NOL4, NOL6, FAM156A, DLD, NUDT5, LARS1, SLC16A3, ARHGAP35, TTN, PQBP1, PRKAB2, MBD3L1, NRBF2, RALGAPA1, PEX19, GARIN2, GARIN3, GARIN4, FYRD1,
DCUN1D4, IL17RD, TES, OSBPL3, OSBPL6, TUBB4B, SS18, LMO1, LMO2, LMO7, ATPAF2, PSMC2, PSMC3, CDKN2D, SAP30L, PERM1, EHHADH, PID1, ATG14, GSTM3, MCM7, DUSP11, PKMYT1, CCDC62, OSR2,
SLC25A42, PDZD2, C8orf44, P4HA2, PPP1R10, ATXN2, ATXN3, AZGP1, CRISP1, KPTN, NIBAN2, CCNB3, CCNB2, MDH2, CASP6, CASP8, AKT3, SRP14, NCF2, MAP7D3, HORMAD2, HORMAD1, IRAK3, IRAK1, CEP290,
TNKS, TESMIN, SOX13, PDLIM7, HES5, HES6, BKGD, KPNB1, HUWE1, SMUG1, FOXA3, SCO2, UGP2, ZNF664, OSBP, EHD4, EHD3, EHD2, PDIA3, JRKL, SPATA31F1, ZEB2, CXXC5, HOMER2, THAP2,
PGAM2, FABP1, PPP1R9B, SCMH1, KATNB1, TXNDC2, NUP54, VEZT, CREBL2, SMAP2, CYTIP, THAP11, FLYWCH1, TRIM35, MOCS2, N4BP1, HEATR1, DEDD, GNL3, GNL1, PLAGL1, SDR9C7, ASF1B, ACTG1, GLYR1,
PALB2, LDOC1, NIPSNAP3A, ARFGAP2, PPP3R1, AP5S1, BYSL, SCCPDH, UHMK1, QRICH1, USP21, C1orf56, ZNF506, ZBTB6, ZBTB4, CUL4B, NR1H4, NR1H2, RNF216, MED25, YARS1, NVL, STAM2, ZCCHC7, ARID3A,
NECAB1, RAE1, BTN3A3, FNBP4, WIPI2, RBM12, RBM10, RBM17, ALB, RRN3, P3H4, SCAND1, CYB5R2, MLLT10, BCAR1, TGOLN2, OSBPL1A, NUSAP1, MAS1L, NR1H3, GOLGA3, GOLGA4, PTMS, TRAP1, LDHA,
AIP, RNF10, STK40, HLF, COX4I1, LRGUK, KHDRBS3, EIF2B5, MYT1L, ZMAT5, PSMA6, S100PBP, NDRG2, SRSF4, SRSF7, SRSF3, SRSF9, CLNS1A, INTS13, TSSK6, SRF, HNF4G, TALDO1, MLH3, WEE2,
AKAP4, AKAP3, DNAJC8, DNAJC9, SPAG17, BAX, ACR, NSMCE1, TOP1MT, TBX22, DPF3, DPF1, BLMH, KLF10, NDUFS2, NDUFS3, ZRANB2, FLG, HHEX, PRKAG2, DDX46, NFIL3, HINT3, EEF2, SNORA25,
IZUMO4, ZNF436, ZNF431, ACOT7, RBBP9, RBBP8, RBM34, NARF, TENT2, FOXD3, CAPN14, THUMPD3, AFDN, NKX2-2, NKX2-5, CCIN, CDC6, PEX3, GNAI2, RPS18, TINF2, DMPK, DMP1, RC3H2, TLE1,
APCS, MBD6, REXO1, SLC25A19, SLC25A11, SLC25A10, TUBA3C, TUBA3E, TUBA3D, FIGN, IRF3, IRF9, IRF8, SNX27, ZBTB11, ZBTB17, PYDC1, TELO2, ISOC2, IDH3A, GCAT, MAS1LP1, GAPDHS, BBS1, AGL,
CTH, RAB11FIP3, RAB11FIP2, PAK1, ARGLU1, FYB1, CUL1, CUL2, MRPL1, CD79B, CERT1, LDHAL6B, TMA16, NR1I2, UQCC2, SIN3B, TAB3, TAB1, TMCO2, UACA, ZIC4, ZIC3, ZNF638, ACP3, SIM2,
MEX3D, MEX3B, UBLCP1, MTMR3, SACS, STXBP4, MUL1, CCDC91, ZNF571, ZNF572, RPL15, TOMM34, RPL17, RPL13, RPL18, RPL19, FAM162A, ILK, RABEP2, SNRK, DTX2, F8A2, CENPB, CENPP, ARID4A,
UBXN7, TFEC, BLTP1, ECI2, SYVN1, DGUOK, SSBP1, FBXW11, BAZ2A, MYH10, PGD, IVNS1ABP, IFRD2, EID2, GHRHR, ZNF24, ZNF22, RANBP3, TSPO, CAPRIN2, MC1R, APOBEC1, SLC9A1, PLCB3, TMEM38A,
TMEM38B, BDP1, FAS, COG3, PCBP2, LZTS1, PAK1IP1, C19orf47, TIMM13, CNOT1, GNPDA2, LRRCC1, STK26, TUBB2A, TUBB2B, PIWIL4, SPDYC, ATP5PB, CRACR2A, PSME4, PSME2, PSME3, PSME1, NUP58, NOP16,
CDKN2C, CDKN2A, CRIPAK, TATDN2, SORL1, NUB1, ID2, FIZ1, NLK, DISP3, BBX, ELOA, ELOB, ELOC, RBM48, PPM1G, PPM1D, PPM1M, GINS2, GINS3, GINS4, CS, SH3D19, AP3B2, VCX3A,
LAP3, PGRMC1, CMAS, POLR1G, BCDIN3D, FMR1NB, TRIP10, TRIP11, TRIP13, ARMC12, FRK, MSH3, MYOCD, PACSIN2, COPE, PM20D2, TOE1, RAI14, PALLD, FOXK2, FOXK1, SLC35A2, RBPMS, TOX4, TNPO2,
HCFC2, ROPN1, ZNF687, POP7, LTV1, COASY, CDKL5, FBXO25, IQGAP1, CARMIL1, SIVA1, ZBTB22, ZBTB20, KIFAP3, DDX31, MVB12B, MVB12A, GPSM2, CYCS, HADH, MRPS31, RPS27A, DPCD, LAMA5, NKAP,
MFSD8, MAGI1, KDM4C, KDM4B, SMTNL1, LY6K, TYW1, SPATA24, CYC1, SCAMP2, L3MBTL2, SERAC1, BUD31, HSP90AA1, SCP2, ODAD2, RANGRF, HSPA2, HSPA5, PPP2R2A, DAP3, TMEM190, RPN2, ZNF606, GCK,
NUTF2, CYLC1, CYLC2, DLST, SNAPIN, ASRGL1, SLC25A1, SLC25A6, SLC25A5, SLC25A4, USP48, VDAC3, VDAC2, VDAC1, RPS8, RPL27, RPL21, RPL22, ACSL5, AP1AR, PROX1, DECR1, EMG1, ZMYM4, ANO2,
GTF2I, CHUK, APOBEC3D, APOBEC3F, DHFR, LPIN1, BATF3, RSPH4A, ATRIP, FOXN4, NSMCE4A, ADD1, CASZ1, TSEN2, STX16, DPP8, ESCO2, GOT1, DNAAF1, TECR, DUSP9, DUSP7, DUSP6, RBL1, HEY2,
HEY1, MTF1, UFL1, CNP, SP110, PDS5A, PDS5B, SPI1, CARF, BNC1, BNC2, RAD17, TNNC1, LDB1, LIN9, HRNR, MYH6, MYH7, SATB2, PHF10, UBN2, PITHD1, SUGT1, RIPK4, ZIC2,
DIP2B, STUB1, CDV3, TKFC, PHIP, ZCRB1, BCL11A, DPY19L2, GORAB, FKBP4, FKBP6, C9orf78, LAT, AK7, SNU13, GPX4, RCAN1, TUBGCP5, SDR39U1, MRTFB, SAPCD2, MDC1, RAG1, NHLH2, SND1,
RPL10A, RPL10L, NIN, PTH1R, DARS2, HTATSF1, ALDOA, BTBD7, BTBD3, SELP, POU5F1B, ZNF117, ZNF114, ZNF112, OGFR, PTPN18, DMRTB1, CAMKK2, CAMKK1, BHLHA15, BEX4, BEX2, NICN1, ZNF835, ZNF837,
ZNF836, TSPY1, ZNF304, ZNF302, SORBS3, EOMES, ZSCAN5C, ZBTB7A, UTY, ZNF605, LMX1A, GBX2, GBX1, U2AF1L4, TC2N, SETBP1, SPIN2B, SAMD4B, ABI1, OTP, MEIS3, MEIS2, MEIS1, BCL9, KLHDC2,
ASXL3, DONSON, ZNF213, CITED4, ZNF419, ZNF418, ZNF417, ZNF416, ZNF414, ZNF410, RBPJL, PDX1, ZNF658, ZNF653, ZNF652, ZNF384, ZNF383, WDR11, WDR18, ZFP42, NKX6-3, KCTD13, CRCP, LGALS14, SSBP4,
SMU1, IRAK1BP1, GSC2, ATXN3L, LEUTX, HMGB3, EEF1A2, MND1, ZFHX4, PFN3, USP17L3, DPH1, DCK, PRAC1, CSDC2, RGS3, FAT2, PLCD4, BCL2L10, BCL2L13, LHX2, LHX4, LHX5, LHX9, NCOA7,
ZNF497, ERG, ZNF493, ZNF490, NSMCE3, NOBOX, HNRNPAB, MINDY3, B9D2, WWP1, INCA1, ZNF826P, UBA5, ZIM3, POGK, GCNA, NFKBIB, NFKBID, NFKBIZ, DLX5, DLX6, DLX1, DLX2, DLX3, PYGO1,
PYGO2, ZNF519, ZNF512, ZNF510, ZNF511, ZNF516, ZNF514, TSPYL1, FOXP4, KIFC1, DMRT2, DMRT3, ZNF75D, HACE1, RUSC1, RBM24, RBM23, ZGLP1, ZC3H12A, TH, TXNL1, TSPY3, MAP3K20, RNASEH2A, RNASEH2C,
NEIL2, MESP1, MESP2, RAD54B, ZNF273, ZNF277, ZNF276, ZNF275, HERC3, HERC5, HERC4, PTPN20, PLEKHF1, DMRTA2, DMRTA1, MYCBP2, LRRC10, NTMT2, TRAPPC2, CDCA4, ZNF841, ZNF844, ZNF846, ZNF592, ZNF596,
ZNF595, ZNF599, SSB, ZNF337, ZNF334, ZNF333, ZNF331, TSEN54, ZNF33B, ZFP90, ZFP91, EGR3, EGR4, UNCX, NSA2, DDX12P, P2RX1, P2RX3, P2RX2, P2RX5, P2RX4, P2RX6, ZCCHC12, FBH1, MTUS1,
CENPBD1P, ZNF83, ZNF81, ZNF80, ZNF84, NFATC4, NANOGP1, CDK20, NRIP2, HELT, HELZ, AEBP1, ISL2, ZNF141, ZNF140, ZNF142, HCFC1R1, TCEANC2, LYL1, MBTD1, HCK, ZNF426, ZNF420, ZNF429, C2CD4A,
HESX1, ZFP14, USF3, TRIM55, MAB21L1, MAB21L2, UTP14A, MAMLD1, CNOT4, ZFHX2, CLASRP, ZNF875, KLHDC10, ZNF271P, RPP25L, MBP, TDP1, GON4L, EPS15L1, ATAD5, ATAD2, EWSR1, CAMTA1, TRADD, OAZ2,
KDM4E, KDM4D, NKX1-1, SPO11, PAXBP1, ZNF628, ZNF629, ZNF624, ZNF625, ZNF626, ZNF627, ZNF620, ZNF621, ZNF623, PRM3, SWSAP1, SEBOX, SLC4A1AP, ZSCAN18, ZSCAN12, ZSCAN16, WDR43, EMX2, KLF7, KLF3,
KLF2, KLF8, SFSWAP, ZNF544, ZNF547, ADNP2, ZNF543, ZNF549, ZNF548, ZBTB8A, ZBTB8B, TIGD1, RCOR2, TIGD3, TIGD2, TIGD5, TIGD4, TIGD7, SCML1, SCML4, EME2, SALL3, SALL2, ZMIZ1, ELOF1,
DGCR6, ZNF783, ZNF782, ZNF781, ZNF787, ZNF785, ZNF784, ZNF788P, DCLK3, NOX4, UBE3B, UBE3C, UBE3A, NAA20, NANOGNB, DXO, MYPOP, OTUD7A, QSOX2, DPRX, NUTM1, ZNF248, IRAG2, DQX1, EFCAB6,
RAD54L2, AMIGO2, ZNF546, ZNF541, CERS6, CERS4, CERS5, CERS3, PRDM4, ZFAND2A, RBFOX3, RBFOX1, NXNL1, ANKRD6, BCL6B, ZNF709, ZNF708, ZNF701, ZNF700, ZNF707, DENND4A, GHDC, TCEA3, RBMXL2, RFX8,
RFX4, RFX7, RFX2, ADNP, ZNF56P, ZNF57, ZNF7, ZNF2, ZNF8, BRD2, BRD3, ZSCAN9, ZSCAN1, ZSCAN2, RSBN1, ARHGAP22, PLSCR2, PKD1, ZNF132, ZNF133, ZNF136, DAZL, DAZ3, DAZ2, DAZ1,
DAZ4, NEUROG1, ALPK3, KASH5, SPZ1, FCF1, EBF4, EBF3, EBF2, EBF1, TMEM109, NACAD, ZNF813, ZNF812P, TFAP2E, TFAP2D, ZNF362, H2AJ, FOXP2, VAX2, VAX1, DUSP22, EIF5A2, CCDC59, FBXO38,
APBA1, MORC4, REV3L, TRIP6, NEK4, NEK9, NSD1, EID2B, LAGE3, NFATC2IP, P2RX7, FEZF1, FEZF2, ZFP69B, TRDMT1, SMYD1, SMYD3, CLK4, ONECUT3, SPATA33, CIDEC, CIDEA, HSF2, HSF5, ZNF479,
ZMYND15, ZKSCAN2, ZKSCAN4, ZKSCAN7, ZKSCAN8, HMOX1, PDCD2, HDLBP, MACO1, ZNF677, ZNF676, ZNF674, ZNF672, ZNF671, ZNF670, ZNF679, ZNF678, MGST2, MGST3, IFIH1, ZFP69, ZFP64, PIP4K2A, ZFP62, PIP4K2B,
CALML6, RUFY2, HEMGN, ATXN1L, ZNF385C, ZNF385A, NAP1L1, NAP1L3, NAP1L5, BATF2, FAM120B, SHOX, ZNF654, DBX2, DBX1, PTGDS, ZNF382, ZNF823, ANKRD37, PRAME, ZXDB, ZXDC, ZXDA, EXOSC6, EXOSC7,
PSMB11, SPECC1, LIMS2, SUN5, PRRX2, FAM53A, PARG, ZNF215, ZNF214, ZNF211, ZNF212, IPO8, IPO9, PIK3C2B, USP17L1, USP17L7, USP17L5, USP17L4, USP17L8, PELO, SFN, NAE1, PUS3, NGDN, USP39,
CTNND2, ZNF534, ZNF536, ZNF530, ZNF532, NPAS1, PURG, ZBTB3, HECW2, FGF14, ZNF732, ZNF730, ZNF736, ZNF737, ZNF738, NOS2, NOS3, URGCP, ITPKC, UTP25, MXD4, MXD3, KLKP1, ZNF69, NCAPH,
PPL, PIK3R5, FEV, MAPK8IP1, UBOX5, KCNH1, ZNF296, ZNF292, DMRTC2, PARP15, MYCL, PARPBP, MAGEA10, ARGFX, BTF3, SLC7A6OS, AGPAT5, FOXO6, CCNK, INVS, MEGF8, ZNF821, ZNF827, ZNF311, ZNF318,
ZNF319, SPMIP9, ELOA3BP, GSTP1, ST18, HSFY1, HSFY2, SAP25, EIF3K, NOL10, NOL12, ISX, DIDO1, PADI6, ZNF818P, CPTP, STAG3L3, STAG3L2, STAG3L1, VPS36, ESF1, BRAF, ALG11, DDX59, DDX51,
ZNF165, FOXB2, RP9, CDYL2, MEIOB, ZNF404, ZNF407, ZNF408, NPEPPS, FOXG1, DCAF13, DCAF17, TCF15, SCNM1, TCF19, POLM, TMEM8B, EI24, LMCD1, ZNF648, ZNF646, GTPBP10, ZNF391, ARL4D, NLRP6,
CNOT9, ASCL4, IGF2BP1, ZFP37, ZFP30, ZNF774, RANBP10, SELENBP1, ZNF542P, CTDSPL, NEUROD6, SGK2, NEUROD4, ZNF619, TFCP2L1, TFCP2, MSRB1, NXN, OTX1, OTX2, IRX5, IRX4, IRX6, IRX1, IRX3,
IRX2, IQSEC2, R3HDM4, R3HDM2, EYA4, ZNF891, CHTF8, ZNF488, ZNF483, ZNF484, ZNF485, ZNF487, POLR1E, TSPY10, SPDEF, MAGOHB, SNAI3, SUGP2, METTL21C, RBMY1A1, SETD2, SETD7, VENTX, BTBD10, TPRX1,
CCDC89, ZNF569, ZNF568, ZNF567, ZNF566, ZNF565, ZNF564, ZNF563, ZNF562, ZNF561, MIXL1, CILK1, ZNF169, ZNF286A, DDX53, ZNF160, EMC2, ARID5B, CENPL, SSH3, NET1, DHX32, DHX36, ZNF765, ZNF764,
ZNF761, ZNF763, RPP21, RPP25, NKX2-8, MACC1, RAVER1, RAVER2, ZNF34, ZNF32, ZNF30, DCLRE1C, DCLRE1A, FAM9C, FAM9A, ZNF658B, UBASH3B, BIVM, HES2, PRDM1, PRDM8, GEN1, HARBI1, ZNF264, ZNF266,
ZBTB26, ZBTB24, OIT3, FRG2B, POLR1H, PEG3, SCAI, MAP2K4, ZRSR2P1, KDM5D, ETV1, ETV3, IKZF5, IKZF2, TCEAL3, TCEAL2, TCEAL6, TCEAL5, TCEAL4, TCEAL8, PTTG3P, HMX3, HMX2, CAND2, LUZP4,
ZNF879, ZNF878, SP8, SP9, SP5, SP6, KLLN, ATP2A3, FAM169A, RNF114, TP53TG3, ZFP82, MYCLP1, MLF2, PBX4, PBX3, DNAJA1, TSHZ2, TSHZ1, CEP57, NEMF, LGALS7, MID1IP1, CHD1, PRDM14,
PRDM12, PRDM13, PRDM10, ZFP36L1, SBF1, NOVA2, VSX1, ATOH7, ATOH8, DDX27, ZNF157, ZNF155, DDX28, LBX2, LBX1, GNAQ, NAA11, ROGDI, MSI1, ACTR6, KHDRBS2, LARP6, FOXJ3, ZC3H7A, ZNF699,
ZNF691, ZNF692, ZNF695, ZNF697, ZNF696, ZNF343, ZNF341, ZNF347, ZNF345, DRGX, KIF2C, YY2, PLK5, DPPA2, DPPA4, ZBTB39, NEUROG2, ZBTB34, ZBTB37, TRIM47, TRIM45, HMGN4, HMGN2, MX1, TTLL5,
ZNF75CP, ZNF354C, ZNF354B, SAXO6, ASPSCR1, DCP1B, ZNF324B, CIC, ZNF324, ZNF320, PARP12, ZNF451, ZNF454, BACH2, METTL22, HEXD, UBA7, PPP2R3C, PER3, ZFAT, ZNF611, ZNF610, ZNF613, ZNF614, ZNF616,
ZNF618, G2E3, PLAG1, ZSCAN29, ZSCAN25, ZSCAN20, ZSCAN22, ZSCAN23, ZNF518B, ZNF518A, JDP2, ZNF556, ZNF557, ZNF554, ZNF555, ZNF552, ZNF550, ZNF551, ZNF558, ZNF559, STK3, SNRNP27, BSX, LCOR, BRMS1L,
TSC22D1, TSC22D3, TSC22D4, CA9, ZNF790, ZNF791, ZNF792, ZNF793, ZNF799, UBE2W, ANKRD17, MKX, ELOA2, FMN1, ANKRD34B, FHL5, TP53TG3B, SCAF1, SEPSECS, CEPT1, AKIP1, ZNF184, ZNF181, ZNF180, ZNF182,
ZNF189, ZNF239, ZNF236, ZNF235, ZNF233, FRA10AC1, FBXO8, DNAJC1, MYCT1, HECTD2, HECTD3, HECTD4, ADAD1, PNCK, NUGGC, ASPA, MIR9-1HG, TOB1, TNIP2, LBH, TSEN15, PPP4R3A, PPP4R3B, TLX1, TLX2,
TLX3, CLCC1, APEX2, ZNF714, ZNF716, ZNF710, ZNF713, HEXIM2, HNRNPA1L2, DRAP1, ZNF44, ZNF43, ZNF41, ZNF48, CHTF18, NOL7, OLIG2, OLIG3, OLIG1, PRX, TBR1, VEZF1, LCORL, ARHGAP39, HECTD1,
ZNF107, ZNF106, ZNF101, ZNF100, DET1, NIP7, FOXR1, SCAPER, RPS19BP1, ZNF75A, ZNF560, ZNF808, ZNF805, ZNF800, AGTPBP1, EPB41, MCM9, CABLES1, ZBTB41, ZBTB43, ZBTB44, ZBTB45, ZBTB46, ZBTB47, ZBTB49,
GSX2, GSX1, NF1, AREL1, ZNF816, EEFSEC, TBX18, TBX19, SLIRP, DDN, RWDD3, TGIF2LY, TGIF2LX, PNMA3, PNMA2, ASPM, BHLHE22, BHLHE23, SOX12, HES3, HES4, QKI, ZNF468, ZNF469, ZNF462,
ZNF461, ZNF467, BUD23, MIR4273, FILIP1L, LSM7, ISG20L2, INSM2, RPAP1, RGS7BP, ZNF668, ZNF669, ZNF660, ZNF662, ZNF665, ZNF667, DACH1, DACH2, TSGA10, DCANP1, ENOPH1, WTIP, RCBTB1, TMEM176B, PRICKLE2,
MLXIP, UCKL1, CELF5, CELF4, EMSY, REXO1L1P, SYCP2L, PLAGL2, E2F7, CLU, PRPF39, SPOPL, ZNF205, ZNF200, ZNF208, DUXA, TRMT61A, QTRT1, POM121C, ZNF492, ZNF491, NAB2, ZSCAN5A, ZSCAN5B, USP25,
ZNF501, ZNF500, ZNF503, ZNF502, ZNF507, FGD2, NPAP1, ZBTB2, ZBTB5, ZBTB9, EPN1, ALDH7A1, HMGXB3, ARID3C, ZNF746, ZNF740, ZNF749, NOTO, CSRP3, RASL10A, ZNF18, ZNF14, ZNF17, UPRT, NFE2L3,
NFE2L1, MIER3, CDY2A, BAZ1B, ZNF287, ZNF284, ZNF285, ZNF282, RHOXF2B, RCOR3, CST11, ELF5, CFL2, H1-8, RNF17, RNF13, CAMK1, FOXQ1, RIT2, HLX, CCDC110, IPO11, ZNF780A, ZNF780B, FRG2,
SIX4, SIX5, SIX6, SIX2, SIX3, RETSAT, KDM3B, ZMAT1, ZMAT2, ZMAT4, MAMSTR, MBNL3, LYRM1, ZNF852, SRSF8, ZNF581, ZNF583, ZNF582, ZNF587, ZNF586, ZNF322, ZNF329, PUF60, HELLS, MLH1,
ZNF517, AKAP7, SORT1, RNF151, DOT1L, ZNF92, ZNF98, ZNF99, TBX20, PKNOX1, PKNOX2, KLF17, KLF16, KLF14, ZNF845, H2BW1, NKX3-2, ZNF597, ZNF594, ZNF177, SOX21, E2F8, HDX, ZNF430, ZNF433,
ZNF439, MIER2, NAMPT, MLLT6, IL15RA, CDX4, NKX2-3, NKX2-6, NKX2-4, GNAI1, RHOXF2, ZFP28, WDR36, ABITRAM, NEXMIF, ZNF280D, ZNF280C, ZNF280B, ZNF280A, LGALS7B, MRFAP1, IRF6, SNX20, ZBTB12, DDX19A,
TRIM63, VIRMA, POLR2J2, POLR2J3, WASL, BCL9L, INO80D, CCNG1, SLC50A1, ZSWIM7, MAZ, MAF, UTP23, TBL1Y, ZBTB10, NUBP2, MEOX1, MEOX2, ZNF137P, ZIC5, SNIP1, ZNF630, MEX3C, BTRC, SCRT1,
SCRT2, MTMR8, MTMR6, SCYL1, HAP1, DMBX1, PRKCE, PPIL4, ZNF570, ZNF573, ZNF574, ZNF575, ZNF576, ZNF577, ZNF579, ARID4B, UBXN4, UBXN6, MAK16, SSBP3, SSBP2, BHLHA9, ERRFI1, ZNF778, ZNF776,
ZNF777, ZNF775, ZNF772, ZNF773, ZNF770, ZNF771, BAZ2B, CBFB, ZNF25, ZNF26, ZNF20, ZNF23, ZNF28, RANBP6, TBX6, TBX4, USP17L6P, BARHL1, TRMT6, DESI1, ZNF251, ZNF250, ZNF253, ZNF254, ZNF257,
PRR13, ANKRD28, TOX, CNOT3, CNOT6, ZIK1, TCF24, TCF23, ZMYND8, NOP10, FOXI2, CLSTN1, OVOL2, PSMC3IP, OVOL1, ZNF862, ZNF860, ZNF512B, TATDN1, TATDN3, ZFP1, ZFP2, ZFP3, ZNF840P, GLI4,
OSGEP, SERBP1, PIK3CB, BARX1, SH2B1, RGS22, ALKBH6, ZMPSTE24, RSL24D1, RBM42, RBM47, ADIG, SPAG7, ZNF460, SOCS1, PPP2CB, ITPR3, HIVEP3, STPG1, SAMD11, ARHGAP19, ZNF124, ZNF121, CSTF2T, MSH5,
PNPLA7, PHTF2, PHTF1, PRKRIP1, RBMS2, UBTFL1, ABCA11P, TOX3, TOX2, TNPO3, METTL8, FOXD4L4, FOXD4L5, FOXD4L6, FOXD4L1, FOXD4L3, RPF2, ZNF688, ZNF689, ZNF682, ZNF683, ZNF680, ZNF681, ZNF684, ZNF358,
SRGAP3, SRGAP2, PDIK1L, TXNRD3, UBE2E3, CDKL1, CDKL2, RNF180, MSGN1, AIMP2, AIMP1, DDX3Y, PRDM6, PRDM7, TBC1D1, PRPF38A, PRPF38B, NOB1, CCND3, HNRNPCL1, TRIOBP, ZNF705G, ZNF705F, ZNF705EP, ZNF705CP,
ZNF705B, ZNF705A, TBX10, CNOT11, CNOT10, SH3BP4, DTD1, BHLHE41, MAGI3, GPBP1L1, ZNF267, ZNF444, ZNF445, ZNF446, ZNF440, ZNF441, ZNF442, ZNF443, ZNF449, L3MBTL3, L3MBTL4, CINP, RASD1, DDIAS, ZNF385D,
HSPA9, MYPN, ZNF724, DGCR6L, NHLH1, ZNF600, ZNF607, TREX2, ZNF609, PRPF40B, PAPOLB, ZSCAN32, ZSCAN31, ZSCAN30, USP49, ZNF729, TRIM32, ZNF585A, ZNF585B, TPP2, NEDD4, PROX2, COMMD6, COMMD5, ZMYM3,
ZMYM1, ZMYM6, ZMYM5, GPRASP3, LPIN2, LPIN3, MUSTN1, TRNAU1AP, PLCZ1, FAM220A, EDRF1, AKNA, STX1B, MOSPD1, FRG2C, SCAND2P, DUSP8, DUSP5, AHNAK2, ZNF197, ZNF195, RSBN1L, UBXN2B, ZNF221, ZNF222,
ZNF223, ZNF226, ZNF227, ZNF229, SPIC, SIM1, CRAMP1, GMCL1, PLEKHA2, TRPC7, VGLL2, VGLL3, VGLL4, PHF11, ALX3, CC2D1B, DIP2A, PRRC2A, SOHLH1, SOHLH2, ZNF527, ZNF526, ZNF525, ZNF524, ZNF529,
ZNF528, JRK, BCL11B, RAX2, PROP1, BANP, YPEL4, YPEL1, YPEL3, YPEL2, RAG2, USP8, USP2, ZNF726, ZC3H7B, GBP4, KNOP1, SPMAP2, ARX, ZNF79, ZNF70, ZNF71, ZNF76, ZNF77, CPS1,
BTBD8, ITGA2, ITGAM, IGF2R, CHMP5, CRIPTO, UNC50, SP140L, SPIN2A, ADCY1, ACTN1, MARK2, RGS7, RGS9, BCL2L15, GTF2H5, LHX8, CTSV, IP6K3, RETN, OVCA2, TSPYL4, TSPYL5, TSPYL6, AGAP3,
YWHAB, THEMIS2, TRAK2, ZSWIM9, MAP2, TTC21B, TEX11, TEX12, GTF2A1L, FBXO43, SIAH3, ZCCHC17, PHF3, IFRD1, ALKBH1, SOD3, PKIA, KANSL1L, ZFTRAF1, ANP32D, GEM, PREP, DRD1, TMSB4Y, DIAPH3,
NREP, HUS1B, BECN1, CREG1, TAF7L, PLAAT1, CALB2, TMEM201, LUC7L, APAF1, TAGLN3, PRKD1, PTGES2, RMP64, KIF6, FAM50B, FHL3, TCEANC, TGFA, RGS13, RNF112, TXNIP, ABCG2, MARCKS, NPPA,
THAP12, ODAM, EDNRA, EDNRB, CABP1, PLA2G4C, CMTM3, MTOR, KPNA6, NAV3, SCGB1A1, MGST1, TRIM23, NAP1L6P, CCNJ, MAPK15, AMFR, DYNLT4, SLF1, ANKRD33, SUN3, CIMAP3, TXNL4B, AHCY, DDX4,
PXT1, PUS1, GLRX, GNPTAB, TSEN34, KCNJ11, ID2B, EIF3G, SCAND3, PTBP3, PTBP2, ANKRD7, LONP2, KCNH2, DMRTC1, GTF2H2C, EIF3L, DNAJB5, GRIK4, NFXL1, NTAN1, SSX6P, SSX7, SSX4, SSX5,
SSX3, SSX8P, SSX9P, MED12L, PFN1, GNB5, NUP62CL, GGN, NUMB, SLFN5, KHK, APOA1, SESN2, SESN3, MED9, AREG, CD38, RHOC, RHOA, MEIG1, GRM1, EIF2S1, GK, PVALB, SETD3,
RNASEL, FGF4, RHEB, ANK1, ZNF768, PMCH, ANKRD42, SLC10A2, KMT5B, SPAG8, PNLDC1, CBL, MAP2K5, ASS1, ATP1A3, RAC2, LGALS1, RASSF5, ADH5, PARD6B, TBATA, FST, CRYGB, MRO, HIPK4,
SHH, SMC1B, AFMID, DNAJB11, BCHE, G6PD, MTAP, SHISA5, TJP1, MYORG, KATNA1, FGFR3, UBE2A, MNS1, TGFB3, MIDN, PGAP2, FABP7, RSPO1, CBLC, TCL1A, DMRTC1B, PRKAB1, OSBPL8, LUC7L2,
EPC2, WDTC1, PPP1R1B, TBX15, UTP15, ERN1, SYNPO2L, CASP9, AOPEP, PDLIM1, RYBP, SUV39H2, PON2, IFT74, ZFP57, ADRB2, SRFBP1, BTD, TXNDC9, CCNJL, PLIN2, PTGES, MC4R, RCL1, SNORA29,
SIK2, TRH, TRO, NPM3, SKIDA1, PGBD1, EQTN, RNF212, MED28, FGF22, AKT1S1, SSX4B, P3H1, GGNBP2, ZMAT3, ZNF326, LOX, MIR1273D, CRYM, SPAG16, ANGPT2, SYCP1, MED13L, ACTRT3, PRKAG1,
ZZZ3, TOLLIP, EPM2AIP1, RRAGB, RNASEH1, TLE6, SERTAD4, TNFRSF1B, TNFRSF1A, BBS7, ZSWIM1, CLGN, OLA1, CALCA, CUL5, PTP4A1, ITFG2, SUMO4, TMCO6, TACSTD2, PRKCG, PRKCZ, OXR1, UBXN1, SMCHD1,
PDE1A, HDGFL2, PLCB4, TRMT5, CDK5R2, TACR3, SYCE1L, SASH3, PLD4, NUCB2, ITPR1, HNRNPLL, POP4, FBXO22, CST3, GPX1, ANKRA2, TAF1L, SHPRH, PELI1, NOSTRIN, ADRB1, ADRB3, RPL23, ACSL6,
SMPX, LMNTD1, SEM1, ANO7, SLC2A9, SLC2A1, ADD3, PHF14, PHF19, DIP2C, CAPN2, CLDN19, PANK1, PARVA, ARVCF, EFNB1, PDE4B

Set: nucleus
A membrane-bounded organelle of eukaryotic cells in which chromosomes are housed and replicated. In most cells, the nucleus contains all of the cell's chromosomes except the organellar chromosomes, and is the site of RNA synthesis and processing. In some species, or in specialized cell types, RNA metabolism or DNA replication may be absent. (Gene Ontology, GO_0005634)
